Organism: Homo sapiens
Source: Harmonizome dataset Pathway Commons Protein-Protein Interactions
Set type: interacting protein
Association: protein-protein associations from low-throughput or high-throughput protein-protein interaction data
Measurement: association by data aggregation

Genes (1017):
ABHD12, ABI1, ABO, ABR, ACAP2, ACOT11, ACOT8, ACSF2, ACTB, ACTG1, ACTN1, ACTN4, ADAM10, ADRM1, AFG3L2, AGK, AHNAK, AIDA, AIFM1, AKT1S1, ALG1, ALYREF, ANAPC7, ANKFY1, ANKRD11,
ANXA1, ANXA11, ANXA2, ANXA3, ANXA4, ANXA5, ANXA6, ANXA7, ANXA9, AP1G1, AP1M2, AP1S1, AP2A1, AP2A2, AP2B1, AP2M1, AP3B1, AP3D1, AP3M1, AP3S1, APPL1, APPL2, ARAF, ARAP1, ARAP3,
ARCN1, ARF1, ARF4, ARF5, ARF6, ARFGEF1, ARFGEF2, ARFRP1, ARHGAP1, ARHGAP17, ARHGAP18, ARHGAP35, ARHGAP8, ARHGEF1, ARHGEF10L, ARHGEF2, ARHGEF26, ARHGEF7, ARL1, ARL15, ARL2, ARL5A, ARL6IP1, ARL8A, ARL8B,
ASAH1, ASPH, ASPSCR1, ATG3, ATG5, ATG7, ATM, ATP1A1, ATP1B3, ATP2A2, ATP5F1A, ATP5F1C, ATP5F1D, ATP5MF, ATP5MG, ATP5MK, ATP5PB, ATP5PD, ATP5PF, ATP5PO, ATP6V0C, ATP6V0D1, ATP6V1A, ATP6V1B2, ATP6V1C1,
ATP6V1C2, ATP6V1D, ATP6V1E1, ATP6V1G1, ATP6V1H, ATR, ATXN10, ATXN2L, AUP1, AURKB, BAG2, BAIAP2, BAX, BAZ1A, BAZ1B, BCAP29, BCAP31, BCCIP, BET1, BIN1, BLOC1S1, BLOC1S2, BLOC1S4, BLOC1S5, BLOC1S6,
BNIP1, BSG, BZW1, C1QBP, C3, CAB39, CACYBP, CADPS2, CALM1, CALR, CAND1, CANX, CAPZA1, CASK, CCDC124, CCDC47, CCDC50, CCDC85C, CCND1, CCT2, CCT5, CCT7, CD44, CD46, CD81,
CD9, CDC23, CDC42, CDC42BPB, CDC42BPG, CDC42SE2, CDC5L, CDIPT, CDK1, CDK11A, CDK4, CDK5, CENPV, CEPT1, CFL1, CHCHD3, CHCHD6, CHD3, CHD4, CHEK1, CHMP1A, CHMP1B, CHMP2A, CHMP4B, CHMP5,
CHMP6, CHP1, CIB1, CISD2, CKAP5, CLASP2, CLCN7, CLDN3, CLN5, CLPB, CLPP, CLPX, CLTA, CLTC, CNN2, CNPY3, COG3, COG4, COG5, COMMD3, COPB1, COPB2, COPE, COPG1, COPZ1,
COX17, COX4I1, COX5A, COX6C, COXFA4, CPLX1, CPNE1, CPNE3, CPT2, CSE1L, CSK, CSNK1A1, CSNK1D, CSNK2A2, CTNNB1, CTNND1, CTSA, CUX1, CYB5B, CYB5R3, DAD1, DCTN2, DCTN3, DGKK, DGKQ,
DHCR7, DHRS7, DHRS7B, DIAPH1, DIDO1, DNAJA1, DNAJA2, DNAJA4, DNAJC11, DNAJC7, DNM1L, DNM2, DNMBP, DOCK1, DOCK5, DOCK6, DOP1B, DPM1, DST, DTNBP1, DUSP3, DYNC1H1, DYNC1I2, DYNC1LI1, DYNC1LI2,
DYNLL1, DYNLRB1, ECPAS, ECSIT, EEF1B2, EEF1G, EEF2, EGFR, EHD1, EHD4, EIF2B1, EIF2B2, EIF2B3, EIF2B4, EIF2B5, EIF2D, EIF2S1, EIF4A1, ELAVL1, ELMO3, ELOB, ELOC, EMD, EML4, EPB41L2,
EPB41L5, EPHA2, EPHB2, EPHX1, EPRS1, EPS8, EPS8L2, EPS8L3, ERBB3, ERBIN, ERGIC1, ERGIC2, ERGIC3, ERLIN1, ERLIN2, ESYT2, EXOC1, EXOC2, EXOC3, EXOC4, EXOC5, EXOC6, EXOC7, EXOC8, EXPH5,
EZR, FAM162A, FAM186B, FANCD2, FANCI, FEN1, FERMT1, FGD3, FGD4, FIG4, FKBP8, FLII, FLNA, FLNB, FLNC, FLOT1, FNBP1L, FRMPD3, G3BP1, GAA, GADD45GIP1, GALC, GAPVD1, GBA1, GBF1,
GCN1, GDI2, GET4, GID8, GIGYF1, GIGYF2, GLYR1, GM2A, GNA11, GNAI1, GNAI2, GNAI3, GNAQ, GNAS, GNB1, GNB3, GOLGA7, GOLIM4, GOLPH3, GOLPH3L, GOLT1B, GOPC, GOSR1, GOSR2, GPRC5A,
GRB2, GRIPAP1, GRTP1, GSK3B, GTF3C3, GTF3C5, GTPBP1, HACD3, HADHA, HADHB, HAUS1, HAUS3, HAX1, HCFC1, HGS, HIP1, HIP1R, HLA-A, HLA-B, HLA-C, HM13, HNRNPD, HNRNPDL, HNRNPF, HNRNPK,
HNRNPM, HOOK1, HOOK2, HSD17B12, HSP90AA1, HSP90AB1, HSPA1B, HSPA6, HSPBP1, HTT, IARS1, IFIT5, IKBKE, ILK, ILKAP, IMMT, IMPDH2, IPCEF1, IPO7, IQGAP1, IQGAP2, IQGAP3, IRAK1, IRF9, IRS4,
IST1, ITGA2, ITGA3, ITGA6, ITGB1, ITGB4, ITPK1, JAK1, KHDRBS1, KIF11, KIF1A, KIF20B, KIF2A, KIF4A, KIF5B, KIFC1, KLC1, KLC2, KLC4, KNTC1, KPNA2, KPNB1, KRTCAP2, LAMP1, LAMP2,
LAMTOR3, LANCL1, LDHA, LEMD3, LETM1, LGMN, LGR5, LIN7C, LMAN1, LMAN2, LMO7, LRBA, LRCH4, LRP10, LRPPRC, LRRC57, LRRFIP1, LSG1, LYN, LYPLAL1, M6PR, MACF1, MAD2L1, MAGED2, MAIP1,
MAP1S, MAP2K2, MAP2K3, MAP2K4, MAP4, MAPK1, MAPK13, MAPK14, MAPK3, MAPK7, MAPK8, MAPK8IP3, MAPKAPK2, MAPKAPK3, MAPRE1, MARCKSL1, MARK2, MARS1, MCC, MCM2, MLF2, MLLT11, MMS19, MOB1B, MON2,
MOSPD2, MSN, MTA2, MTOR, MVB12A, MVP, MX1, MYH14, MYH9, MYL12A, MYL6, MYL6B, MYO1D, MYO6, MYO7B, MYOF, NAA15, NAAA, NACA, NAGLU, NAP1L1, NAPA, NAPG, NCAPG, NCSTN,
NDUFA13, NDUFA5, NDUFA8, NDUFAF3, NDUFAF4, NDUFS3, NDUFS7, NEDD1, NEK6, NEK9, NEU1, NF1, NF2, NIBAN2, NIPSNAP1, NKIRAS2, NOMO3, NRAS, NRBP1, NSF, NSMCE3, NUCLEOLIN, NUDC, NUP205, NUP50,
OSBP, OSBPL10, OSBPL11, OSBPL3, OSBPL8, OXSR1, PABPC1, PACSIN2, PARP1, PCBP1, PCBP2, PCNA, PCTP, PCYOX1, PDCD4, PDCD6, PDCD6IP, PDS5A, PDS5B, PDZD8, PGAM5, PGRMC1, PGRMC2, PHB1, PHB2,
PHGDH, PHLDA2, PHLDA3, PICK1, PIK3C2B, PIK3R1, PIK3R4, PIN1, PITPNA, PITPNB, PITPNM1, PKN2, PLA2G4A, PLA2G4B, PLEC, PLEK2, PLEKHA1, PLEKHA2, PLEKHA5, PLEKHA7, PLEKHF2, PLEKHG3, PLEKHH1, PLIN3, PLS1,
PLXNB2, PMF1, PNKD, POLDIP2, POLR2H, PPM1A, PPM1B, PPP1CA, PPP1CB, PPP1R7, PPP1R9B, PPP2CA, PPP2CB, PPP2R1A, PPP2R1B, PPP2R2A, PPP2R5C, PPP4R3A, PPP5C, PPP6C, PPT1, PRAF2, PRKAA1, PRKAB1, PRKAG1,
PRKAR2A, PRKCD, PRKDC, PRRC1, PSAP, PSEN1, PSMD2, PSMD6, PTGFRN, PTK2, PTK2B, PTP4A1, PTPN1, PTPN6, PTPN9, PTRH2, RAB10, RAB11A, RAB11B, RAB13, RAB14, RAB17, RAB18, RAB19, RAB1A,
RAB1B, RAB20, RAB23, RAB25, RAB2A, RAB33B, RAB35, RAB3GAP1, RAB3GAP2, RAB43, RAB5A, RAB5B, RAB5C, RAB6A, RAB7A, RAB8A, RAB9A, RABAC1, RABEP1, RABGEF1, RABL2A, RABL3, RABL6, RAC1, RAC2,
RACGAP1, RACK1, RAD23A, RALA, RALB, RAN, RANBP1, RANBP17, RANBP9, RANGAP1, RAP1A, RAP1GDS1, RAP2B, RAPGEF4, RASL11A, RB1, RBBP4, RBX1, RCN2, RDX, REPS1, RFT1, RHEB, RHOA, RHOC,
RHOF, RHOG, RHOT1, RHOT2, RIC8A, RIF1, RIMS1, RIN1, RINT1, RMND1, ROCK1, RPL12, RPL13, RPL15, RPL17, RPL18, RPL19, RPL21, RPL22, RPL23, RPL23A, RPL26, RPL27, RPL29, RPL3,
RPL35, RPL36, RPL4, RPL5, RPL6, RPL7, RPL8, RPLP1, RPLP2, RPN1, RPN2, RPRD1B, RPS14, RPS27, RPS28, RPS3A, RPS4X, RPS6, RPS6KA1, RPS6KA3, RPS6KA4, RPS6KA5, RPSA, RRAS, RRAS2,
RSF1, RSU1, RTN3, RUFY1, RUVBL1, RUVBL2, SACM1L, SAMHD1, SAR1A, SARNP, SCAMP1, SCAMP2, SCAMP3, SCAMP4, SCARB2, SCFD1, SCFD2, SCO2, SCP2, SCYL1, SDF4, SDHA, SEC22B, SEC23A, SEC31A,
SEC61A1, SEC61B, SEC61G, SEL1L, SELENBP1, SEPTIN10, SEPTIN11, SEPTIN14, SEPTIN2, SEPTIN7, SEPTIN8, SEPTIN9, SERBP1, SFT2D2, SFT2D3, SFXN1, SGK3, SH2D3A, SH3BP1, SH3GL2, SH3GLB1, SH3GLB2, SHB, SHD, SIGMAR1,
SKP1, SLC16A1, SLC1A5, SLC25A1, SLC25A10, SLC25A11, SLC25A12, SLC25A13, SLC25A18, SLC25A3, SLC25A33, SLC25A4, SLC25A5, SLC25A6, SLC30A9, SLC37A4, SLC3A2, SLK, SMAD2, SMAD4, SMC1A, SMC2, SMC3, SMC4, SNAP23,
SNAP29, SNAPIN, SNF8, SNPH, SNRPF, SNTB2, SNX1, SNX12, SNX13, SNX14, SNX15, SNX17, SNX2, SNX27, SNX3, SNX4, SNX5, SNX6, SNX7, SNX8, SNX9, SPC25, SPECC1L, SPTAN1, SPTBN1,
SPTLC1, SRP14, SRP54, SRP68, SRP72, SRPRB, SRSF2, SSR1, SSR3, SSR4, SSRP1, ST13, STAG1, STAM, STAMBPL1, STARD10, STARD5, STARD7, STAT1, STAT2, STAT3, STAT5A, STAT5B, STAT6, STEAP3,
STIP1, STK38, STK39, STOML2, STUB1, STX12, STX16, STX17, STX18, STX3, STX4, STX5, STX7, STXBP2, STXBP3, SV2A, SWAP70, SYK, SYNE2, SYNGR1, SYNJ2BP, TAGLN2, TAOK1, TAOK3, TAP1,
TAP2, TARS2, TBC1D1, TBC1D10B, TBC1D15, TBC1D17, TBC1D4, TBC1D9B, TEC, TECR, TELO2, TFRC, TGFBRAP1, TIMM10, TIMM23, TIMM50, TJP1, TJP2, TLN1, TLN2, TM9SF1, TM9SF2, TMED1, TMED10, TMED2,
TMEM109, TMEM205, TMEM33, TMX1, TNFAIP8, TNK1, TNPO2, TNPO3, TNS2, TOM1, TOMM22, TOMM70, TP53BP2, TPD52, TPX2, TRAPPC3, TRAPPC4, TRAPPC5, TRIM24, TRIM28, TRRAP, TSC1, TSG101, TTC1, TTC19,
TTI1, TUBB, TUBB2A, TUBB3, TUBB4A, TUBB4B, TUBB6, TUBGCP2, TXLNA, TXLNG, TXN, UBC, UBE2C, UCHL3, UFL1, UHRF1, ULK3, UNC93B1, UQCRC1, UQCRC2, URGCP, USE1, USH1C, USO1, USP7,
USP8, USP9X, VAC14, VAMP3, VAMP7, VAMP8, VAPA, VAPB, VASP, VAT1, VAV2, VDAC1, VDAC2, VIM, VIPAS39, VPS11, VPS16, VPS18, VPS25, VPS26A, VPS28, VPS29, VPS33A, VPS33B, VPS35,
VPS36, VPS37B, VPS39, VPS45, VPS4A, VPS4B, VPS51, VPS52, VRK1, VSNL1, VTA1, VTI1A, WASF2, WASH2P, WASHC2A, WASHC2C, WASHC3, WASHC4, WASHC5, WASL, WDFY1, WDFY3, WLS, XPO1, XPO4,
XPO5, XPO7, XPOT, XRCC5, YBX1, YIF1A, YKT6, YWHAB, YWHAE, YWHAZ, ZFPL1, ZFYVE1, ZMPSTE24, ZNG1F, ZW10, ZWILCH, ZWINT

Gene list: RAB21
RAB21, member RAS oncogene family. This gene belongs to the Rab family of monomeric GTPases, which are involved in the control of cellular membrane traffic. The encoded protein plays a role in the targeted trafficking of integrins via its association with integrin alpha tails. As a consequence, the encoded protein is involved in the regulation of cell adhesion and migration. [provided by RefSeq, Aug 2013] (NCBI Entrez Gene Database, 23011)
Link: http://www.ncbi.nlm.nih.gov/gene/23011
